# Small Intestine-enterocyte Of Epithelium Of Small Intestine

Organism: Homo sapiens
Source: Enrichr library Tabula Sapiens
Set type: marker genes of a cell type
Resource: https://tabula-sapiens-portal.ds.czbiohub.org/

Genes (100):
ACTG1, ALDOB, APOA4, CLDN3, CLDN4, COX4I1, COX7C, CYP3A5, EEF1A1, EEF1B2, ELF3, EPCAM, FABP1, FTH1, FTL, GAPDH, HSP90AA1, JUN, KRT18, KRT19, KRT8, MT-ATP6, MT-ATP8, MT-CO1, MT-CO2,
MT-CO3, MT-CYB, MT-ND1, MT-ND2, MT-ND3, MT-ND4, MT-ND4L, MT-ND5, OLFM4, PHGR1, PIGR, PTMA, REG1A, RPL10A, RPL11, RPL12, RPL13A, RPL14, RPL18, RPL18A, RPL19, RPL21, RPL23A, RPL26, RPL27A,
RPL28, RPL29, RPL3, RPL30, RPL31, RPL32, RPL34, RPL35, RPL35A, RPL36, RPL37, RPL37A, RPL38, RPL39, RPL41, RPL5, RPL6, RPL7A, RPL8, RPL9, RPLP0, RPLP1, RPLP2, RPS11, RPS13,
RPS14, RPS15, RPS15A, RPS16, RPS18, RPS19, RPS2, RPS20, RPS21, RPS23, RPS24, RPS27, RPS27A, RPS28, RPS29, RPS3, RPS3A, RPS4X, RPS5, RPS6, RPS8, RPS9, S100A6, TMSB10, TPT1
